Regulator: NFX1 (nuclear transcription factor, X-box binding 1)
Species: Homo sapiens
Database: RegNetwork

Targets (1):
- ELAVL4 (ELAV like RNA binding protein 4)
